Phenotype: basal lamina development variant
Species: Caenorhabditis elegans
Database: WormBase phenotype annotations
Description: Any variation in the progression of the layer of connective tissue over the surface of tissues that serves to separate it from neighboring tissues, from its formation to its mature structure compared to control (Wormatlas).
Identifier: WBPhenotype:0000174
Parent terms: is a epithelial system development variant

Genes whose perturbation gives this phenotype (3):
- epi-1 (Laminin-like protein epi-1): (allele) WB:WBVar00241558; (allele) WB:WBVar01473875; (allele) WB:WBVar01473876
- lam-1 (Laminin subunit beta-1): (allele) WB:WBVar00241583
- ten-1 (EGF-like domain-containing protein;Teneurin-1;Tox-GHH domain-containing protein): (allele) WBPaper00032026
